CERITINIB
Homo sapiens, Enrichr library DGIdb Drug Targets 2024

Set type: protein targets of a drug or compound
Resource: https://dgidb.org/

Genes (12):
ABCB1 ALK CYP3A4 EML4 IGF1R KEAP1 MAP2K1 NPM1 NRAS ROS1 TP53 TSSK1B
